Relations of Homo sapiens TADA3 in MSigDB transcription factor motif sets, through Pathway Commons

TADA3 has its expression controlled by ELK1; GABPA; GABPB2; SP1; SRF.